Organism: Homo sapiens
Source: Probes & Drugs

Targets (7):
- CDC42BPG (CDC42 binding protein kinase gamma): inhibitor; biochemical pActivity 5.67
- STK10 (serine/threonine kinase 10): inhibitor; biochemical pActivity 5.74
- FLT4 (fms related receptor tyrosine kinase 4): inhibitor; biochemical pActivity 5.81
- MAP4K5 (mitogen-activated protein kinase kinase kinase kinase 5): inhibitor; biochemical pActivity 5.68
- PLK3 (polo like kinase 3): cellular pActivity 7.36
- MAP3K1 (mitogen-activated protein kinase kinase kinase 1): inhibitor; biochemical pActivity 5.82
- PLK1 (polo like kinase 1): inhibitor; biochemical pActivity 5.99; cellular pActivity 7.52

Compound: GSK237700A
